Organism: Mus musculus
Source: miEAA, GO Annotations indirect mature

microRNAs (9):
mmu-miR-150-5p, mmu-miR-21a-5p, mmu-miR-3090-3p, mmu-miR-3102-3p, mmu-miR-3105-3p, mmu-miR-335-3p, mmu-miR-504-5p, mmu-miR-5127, mmu-miR-532-3p

microRNA set: release of sequestered calcium ion into cytosol by endoplasmic reticulum (GO:1903514)
